Organism: Homo sapiens
Source: LncTarD

Positively regulated targets (1):
- FOXP4 (forkhead box P4): Osteosarcoma, cell proliferation(+);apoptosis process(-); PMID 27513470

Regulator (lncRNA or gene): MFI2 (melanotransferrin)
